# SMYD3 (SET and MYND domain containing 3)

Organism: Homo sapiens
Source: ChEA3 tissue library, retina
Content: genes co-expressed with the factor in samples of this tissue

Co-expressed genes (300):
NBPF20, MNX1, GAPDHP51, CBX3P5, XPO5, H2AC17, CHCHD4P5, SRPK1, RP11-967K21.2, ZNF354B, RPS16P5, RP11-804H8.5, SNRPGP8, LRPPRC, TP73, CDKAL1, NUP155, RAB5CP1, CARMIL1, H2BC4, POLR3DP1, RPSAP23, URB2, ZDHHC23, RP11-325P15.2,
HSPA1B, H1-12P, RP11-538P18.1, RP11-347C18.1, EXO1, E2F2, PRORSD1P, CTPS1, H2BC8, H2BC17, RP11-164H5.1, RP11-397P13.6, MTIF2, AC021876.4, RP11-204K16.1, AC012066.1, ROBO1, INTS7, CTB-56J15.1, RP11-345I18.4, RPL23AP50, DARS2, RPL36AP6, GPR52, RBM15,
E2F3, NDUFA8P1, H2BC5, RP11-147K6.2, H2AC4, JAG2, RP11-17G11.1, RP11-20L24.1, RPL19P14, RP11-429P7.1, RP11-451F14.1, OR2B2, TECRP2, POLR1E, PRF1, AHCTF1, PHKA1P1, H4C4, RP1-261D10.1, CCHCR1, KB-1205A7.1, MRPL35P3, TYRO3P, MDN1, H4C8,
TATDN2P2, AC114755.4, H3C2, PPEF2, RP11-211A18.1, H2BC14, RP11-55J15.2, RP11-408E1.1, CENPP, RP1-145M24.1, HNRNPMP1, KCNT2, RP11-678B3.1, MCM3, AC018442.1, RP11-359B20.1, H3C11, ZNF652P1, TRIM34, HELLS, RP1-179N16.3, RP11-18B3.2, ZNF98, ALDH7A1P3, CEP72,
CTD-2262B20.1, AARS2, CPSF3, RP3-406A7.1, SLC44A1, H3C12, RP11-395P16.1, PACC1, SETP10, PUS7, PRIM2, FRG1, RPL7P25, MRPS6P2, RP1-34B20.21, GALNT14, RP11-101O6.2, ATG16L2, ZNF239, RP11-983C2.1, H4C15, H2AC13, AC005730.2, CAD, H2BC13,
VDAC1P11, RP5-837J1.1, AC108059.4, NUP153, KDM1B, TEX15, RP11-201O14.2, AC092573.2, ZNF679, FANCE, RPL7P5, ATP6V0E1P1, RP11-28P17.3, NUTM2B, UCK2, RPS4XP17, ZNF496, RP5-1173P7.1, RP11-491H9.4, H2AC10P, AC002075.3, BLACE, RP11-275A14.1, COX5BP1, BRCA2,
SRBD1, RP11-211A18.2, AC079305.5, TOP1MT, LAP3P1, VARS2, H4C11, RP11-665C16.1, NDUFB10P2, DCAF4, RMND1, ZNF695, CYP27B1, RPL34P33, OSTCP8, NF1P3, NUP210, RP11-288K12.1, RFX5, H2BC10, ABCF1, LA16C-3G11.7, RP4-687K1.2, PHB1P12, RP13-75G22.1,
CRIPTOP5, ZFP69B, H1-5, PRPS1P1, CHMP4BP1, AKAP13, RP11-479F13.1, PRIM1, XTBD1P1, ASS1P6, RP11-216N14.7, CYCSP24, H2AC8, NDUFAF4P4, RP11-956A19.1, DTL, H2BC7, PFN1P2, RP11-812I20.2, ETF1P2, RP1-99E18.2, CENPF, ZNF729, ST13P14, H2AC14,
RP11-539G18.1, RPS23P7, BLOC1S5, RP11-117N2.2, AC090945.1, RP11-214J9.1, H2BC6, RP11-352B15.5, CEP128, WDR70, RP11-275F13.3, TUBB4BP2, MSH2, SLC25A6P3, AP000662.9, RAPGEF5, NOTUM, RP3-348I23.3, RP13-1056D16.2, CYCSP48, FAM186B, KIF12, H2AC7, PDHA1P1, PTPDC1,
PSMG4, RP11-161H23.10, RP11-313E4.1, RBM34, RP11-543E8.2, RPSAP28, MSH6, RP11-829H16.5, DZIP1L, EEF1B2, CCDC17, HEATR1, RPL5P4, CCNJP2, AC068137.13, SLFNL1, NUDT19P4, RPL3P4, RP4-809F4.1, RP11-301G21.1, DHX57, RP11-430C7.2, SLC29A2, PTCH2, RP11-329A14.2,
DNA2, ATP8A2P2, MCM2, RP6-29D12.3, RP11-473O4.1, WDFY2, RP11-365D9.1, PGAM1P2, MCM10, H2BC27P, H2BC26, H2BC20P, H2AC15, RP11-305L7.5, RP1-62D2.4, RP11-113A11.3, HSD11B2, ANAPC10P1, MTND4LP21, RP11-746P2.3, AC012358.4, MMP17, TTN, RPS15AP9, ARL6IP1P1,
CTB-2L9.1, RP11-672L10.5, COA7, H3C1, RP11-686G8.1, B4GALNT3, AC004813.1, RPS15AP25, RP11-288H12.3, CCNQP2, PGAM1P11, GEMIN5, WDHD1, FGFR4, TMEM184A, RP11-5A11.2, HSPA8P15, ATP5MC2P1, NUP188, GAPDHP46, BYSL, AC004980.7, RP11-369G6.2, HINT1P2, NDUFA3P2
